microRNA set: RP11-665C16.8
Species: Homo sapiens
Database: miEAA, NPInter mature

microRNAs (4):
hsa-miR-204-3p, hsa-miR-188-3p, hsa-miR-6866-3p, hsa-miR-211-3p
